# regulation of interleukin-12 production (GO:0032655)

Organism: Mus musculus
Source: miEAA, GO Annotations indirect mature

microRNAs (18):
- mmu-let-7b-5p
- mmu-miR-128-3p
- mmu-miR-129-5p
- mmu-miR-17-5p
- mmu-miR-181a-5p
- mmu-miR-1897-5p
- mmu-miR-223-3p
- mmu-miR-3074-1-3p
- mmu-miR-335-3p
- mmu-miR-340-5p
- mmu-miR-34a-5p
- mmu-miR-34b-5p
- mmu-miR-425-5p
- mmu-miR-5101
- mmu-miR-669a-3-3p
- mmu-miR-669a-3p
- mmu-miR-669o-3p
- mmu-miR-692
